Organism: Homo sapiens
Source: Harmonizome dataset TISSUES Text-mining Tissue Protein Expression Evidence Scores
Set type: tissue
Association: protein-tissue associations from automated text-mining of biomedical literature
Measurement: association by text-mining

Genes (45):
RICTOR, TMEM54, TBX1, SMCP, MINK1, RPGRIP1L, MBP, SGSH, TNFRSF8, NBPF1, MOG, PAX1, MEOX2, FGF2, MAG, PAX9, APOC2, CRLF1, RPSA, FAT1, CA6, MYO7A, CA2, CAMK2B, EN1,
LAX1, MAP1B, GFAP, RHCE, MAP2, NID1, PDYN, MAPT, BCS1L, RHD, NPS, PVALB, GBA1, SERPINA1, OLIG2, PXDN, VIM, MARCHF7, LYZ, MAP4

Gene list: velum
The locomotory and feeding organ, found in the larval veliger stage of bivalves. (BRENDA Tissue and Enzyme Source Ontology, BTO_0005405)
